Phacochoerus africanus: curated Gene Ontology annotations
Source: UniProt-GOA
Evidence codes: ISS sequence or structural similarity

calcineurin complex (cellular component, GO:0005955)
- ppp3cb (Serine/threonine-protein phosphatase): part of, ISS

mitochondrial inner membrane (cellular component, GO:0005743)
- MT-CYB (Cytochrome b): located in, ISS

calcium ion binding (molecular function, GO:0005509)
- ppp3cb: enables, ISS

calmodulin binding (molecular function, GO:0005516)
- ppp3cb: enables, ISS

enzyme binding (molecular function, GO:0019899)
- ppp3cb: enables, ISS

protein phosphatase 2B binding (molecular function, GO:0030346)
- ppp3cb: enables, ISS

calcineurin-mediated signaling (biological process, GO:0097720)
- ppp3cb: involved in, ISS
